# GUACCAU

Organism: Mus musculus
Source: miEAA, miRBase Seed family mature

microRNAs (1):
mmu-miR-3101-5p
